# Self-reported glaucoma 20002 1277

Organism: Homo sapiens
Source: Enrichr library UK Biobank GWAS v1
Set type: genes mapped to variants associated with a trait
Resource: https://www.ukbiobank.ac.uk/tag/gwas/

Genes (9):
- GAS7 (growth arrest specific 7)
- ABCA1 (ATP binding cassette subfamily A member 1)
- CDKN2B (cyclin dependent kinase inhibitor 2B)
- TMCO1 (transmembrane and coiled-coil domains 1)
- LMX1B (LIM homeobox transcription factor 1 beta)
- AFAP1 (actin filament associated protein 1)
- SIX1 (SIX homeobox 1)
- CNTN4 (contactin 4)
- PRTG (protogenin)
